# endometrial hyperplasia

Organism: Rattus norvegicus
Source: Alliance of Genome Resources disease annotations
Evidence codes: IEA electronic annotation

An uterine benign neoplasm that is characterized by excessive proliferation of the cells of the endometrium.

Associated genes (11):
- Birc5 (baculoviral IAP repeat-containing 5): marker via orthology, IEA based on BIRC5 (Hsa)
- Kras (KRAS proto-oncogene, GTPase): implicated via orthology, IEA based on KRAS (Hsa)
- Tff1 (trefoil factor 1): marker via orthology, IEA based on TFF1 (Hsa)
- Cdc25c (cell division cycle 25C): marker via orthology, IEA based on CDC25C (Hsa)
- Ca9 (carbonic anhydrase 9): marker via orthology, IEA based on CA9 (Hsa)
- Ptk2 (protein tyrosine kinase 2): marker via orthology, IEA based on PTK2 (Hsa)
- H19 (H19 imprinted maternally expressed transcript): marker via orthology, IEA based on H19 (Hsa)
- Mmp7 (matrix metallopeptidase 7): marker via orthology, IEA based on MMP7 (Hsa)
- Jup (junction plakoglobin): marker via orthology, IEA based on JUP (Hsa)
- Cdc25b (cell division cycle 25B): marker via orthology, IEA based on CDC25B (Hsa)
- Skp2 (S-phase kinase associated protein 2): marker via orthology, IEA based on SKP2 (Hsa)

Identifier: DOID:0080365
Synonyms: endometrial hyperplasias
Parent terms: is a uterine benign neoplasm; is a endometrial disease
